# GO0030216 keratinocyte differentiation

Organism: Rattus norvegicus
Source: miEAA, miRWalk GO mature

microRNAs (2):
rno-miR-31a-5p, rno-miR-34a-5p
